Organism: Macaca mulatta
Source: Gene Ontology annotations
Aspect: molecular function
Evidence codes: IBA biological aspect of ancestor; IEA electronic annotation

Genes annotated directly (3):
- DUSP10: enables, IEA
- DUSP4: enables, IEA
- DUSP29: enables, IBA; IEA

Genes annotated directly: enables, IBA (4):
A0A5F8AGB5, DUSP13B, DUSP26, STYXL2

Further genes annotated to more specific terms (12):
DUSP21 DUSP1 DUSP2 DUSP9 DUSP18 DUSP7 DUSP6 DUSP5 PPA1 DUSP16 DUSP14 DUSP8

GO term: MAP kinase phosphatase activity
Catalysis of the reaction: a phosphorylated MAP kinase + H2O = a MAP kinase + phosphate.
Identifier: GO:0033549
Synonyms: MAPK phosphatase activity
Parent terms: is a phosphoprotein phosphatase activity
Child terms with annotated genes: MAP kinase tyrosine/serine/threonine phosphatase activity (13); MAP kinase tyrosine phosphatase activity (6); MAP kinase serine/threonine phosphatase activity (2)
